Organism: Mus musculus
Source: Mouse Genome Informatics, Mammalian Phenotype annotations of single-gene genotypes

Genes whose perturbation gives this phenotype (4):
- Tcof1 (treacle ribosome biogenesis factor 1): Tcof1<tm1Mjd>/Tcof1<+> PMID:10888597
- Fgfr1 (fibroblast growth factor receptor 1): Fgfr1<tm9.1Sor>/Fgfr1<tm9.1Sor> PMID:26341559
- Nkx3-2 (NK3 homeobox 2): Nkx3-2<tm1Bobh>/Nkx3-2<tm1Bobh> PMID:14973294
- Tbx1 (T-box 1): Tbx1<tm1.1Dsr>/Tbx1<tm1.1Dsr> PMID:25209980

Phenotype: tympanic ring hypoplasia
decrease in the number of normal cells in normal arrangement in the tympanic ring, typically resulting in decreased size
Identifier: MP:0030084
Synonyms: hypoplastic tympanic ring
Parent terms: is a decreased tympanic ring size
